Organism: Xenopus tropicalis
Source: Xenbase phenotype annotations

Genes whose perturbation gives this phenotype (7):
- arid4a (AT-rich interaction domain 4A): morpholino injection PMID:17112317
- angptl4 (angiopoietin like 4): morpholino injection PMID:29017031
- nodal3 (nodal homolog 3, gene 1): morpholino injection PMID:17112317
- cdc42 (cell division cycle 42): morpholino injection PMID:17112317
- ubtd2 (ubiquitin domain containing 2): morpholino injection PMID:17112317
- calhm2 (calcium homeostasis modulator 2): morpholino injection PMID:17112317
- sugt1 (SGT1 homolog, MIS12 kinetochore complex assembly cochaperone): morpholino injection PMID:17112317

Phenotype: decreased size of the whole organism
An abnormal reduction in the size of the whole organism.
Identifier: XPO:0103371
Synonyms: abnormally small whole organism
